Organism: Bos taurus
Source: Gene Ontology annotations
Aspect: biological process
Evidence codes: IEA electronic annotation

Genes annotated directly (1):
- EPHA4 (EPH receptor A4): involved in, IEA

GO term: fasciculation of motor neuron axon
The collection of motor neuron axons into a bundle of rods, known as a fascicle.
Identifier: GO:0097156
Parent terms: is a axonal fasciculation
